GO term: cytoplasmic side of lysosomal membrane
Species: Bos taurus
Database: Gene Ontology annotations
Description: The leaflet of the lysosomal membrane that faces the cytoplasm, including any protein embedded in, attached to, or peripherally associated with it.
Identifier: GO:0098574
Synonyms: external leaflet of lysosomal membrane; external side of lysosomal membrane
Parent terms: is a cytoplasmic side of membrane; part of lysosomal membrane
Aspect: cellular component
Evidence codes: IBA biological aspect of ancestor; IEA electronic annotation; ISS sequence or structural similarity

Genes annotated directly (4):
- NPC1 (NPC intracellular cholesterol transporter 1): is active in, IEA
- BORCS5 (BLOC-1 related complex subunit 5): is active in, IBA | located in, ISS
- LITAF (lipopolysaccharide induced TNF factor): located in, IEA
- CDIP1 (cell death inducing p53 target 1): is active in, IBA | located in, ISS
